Pituitary gland - Thyrotropes (cell type enriched in tissue)
Homo sapiens, Human Protein Atlas

Genes (107):
ABHD15, ADAM23, ADARB2, AKAP14, AKR1B10, BCL11A, C1orf115, C2orf80, CDH12, CES5A, CHGA, CHRNA7, CHST9, CLSTN1, CNGB3, CNTN2, CNTNAP4, CPLX3, CRHR2, CRYGD, CWH43, DACH1, DAPL1, DCX, DIO2,
DKK4, DSP, EPHA7, FAM237A, FAM81B, FMN2, FOXL2, FOXL2NB, FREM3, GATA2, GATA3, GLRA3, GNG2, GNPTAB, GPD1L, GPR12, GRB14, GUCY2F, IFNE, INSYN1, ISL1, ISL2, KCNA1, KCNB1, KCNIP4,
KCNK10, KCNQ2, KIF4A, KLHDC7B, KNCN, LAMP5, LGALS3BP, LMAN1L, LYPD6, MANSC1, MCM10, ME1, MGARP, MINAR1, MPPED2, MSX1, MYH15, NHLRC4, NOMO1, NSG2, NXPH1, P2RX2, PCDH11X, PIPOX, PLA2G7,
PLPPR5, PTN, QDPR, RAB27B, RD3, SAMD11, SEMA3A, SGPL1, SHD, SLC10A2, SLC10A4, SLC32A1, SLC8A1, SORD, SSTR2, ST6GALNAC5, STARD4, TLX3, TMEM229B, TMEM35A, TMPRSS11B, TP53I13, TPPP3, TRNP1, TSHB,
TSPAN2, TSPEAR, TTR, UGT3A2, VAV3, ZAR1, ZBED2
